microRNA set: Map4k4
Species: Mus musculus
Database: miEAA, miRTarBase mature

microRNAs (1):
mmu-miR-30d-5p
